Disease: ovarian dysgenesis 9
Species: Homo sapiens
Database: Rat Genome Database disease ontology annotations
Description: A 46 XX gonadal dysgenesis characterized by severe nonsyndromic primary ovarian insufficiency with primary amenorrhea, hypoplastic or absent ovaries, and delayed bone age that has material basis in homozygous mutation in the SPIDR gene on chromosome 8q11.
Identifier: DOID:0061013
Synonyms: ODG9
Parent terms: is a autosomal recessive disease; is a 46 XX gonadal dysgenesis
Evidence codes: IAGP association of genotype and phenotype

Genes annotated directly (1):
- SPIDR (scaffold protein involved in DNA repair): IAGP from ClinVar; IAGP from OMIM; IAGP from ClinVar PMID:25741868
